Organism: Danio rerio
Source: Gene Ontology annotations
Aspect: biological process
Evidence codes: ISS sequence or structural similarity

Genes annotated directly (1):
- shtn1 (shootin 1): involved in, ISS

GO term: endoplasmic reticulum polarization
The endoplasmic reticulum organization process that results in the structure of the endoplasmic reticulum being oriented in the cell. Endoplasmic reticulum polarization serves as a mechanism to compartmentalize cellular activities and to establish cell polarity.
Identifier: GO:0061163
Synonyms: ER polarization
Parent terms: is a endoplasmic reticulum organization
